Organism: Homo sapiens
Source: Enrichr library Orphanet Augmented 2021
Set type: genes associated with a disease
Resource: http://www.orphadata.org/

Genes (101):
- FZD4 (frizzled class receptor 4)
- ANO1 (anoctamin 1)
- GNG12 (G protein subunit gamma 12)
- PLPP3 (phospholipid phosphatase 3)
- ADCY6 (adenylate cyclase 6)
- ADGRL2 (adhesion G protein-coupled receptor L2)
- DSP (desmoplakin)
- ASS1 (argininosuccinate synthase 1)
- PCDH1 (protocadherin 1)
- EDNRA (endothelin receptor type A)
- ISLR (immunoglobulin superfamily containing leucine rich repeat)
- LIFR (LIF receptor subunit alpha)
- C1QTNF5 (C1q and TNF related 5)
- TEK (TEK receptor tyrosine kinase)
- APLNR (apelin receptor)
- BGN (biglycan)
- RARRES2 (retinoic acid receptor responder 2)
- CCDC3 (coiled-coil domain containing 3)
- RAMP2 (receptor activity modifying protein 2)
- COL3A1 (collagen type III alpha 1 chain)
- CXCL12 (C-X-C motif chemokine ligand 12)
- TACC2 (transforming acidic coiled-coil containing protein 2)
- RASL12 (RAS like family 12)
- DENND2B (DENN domain containing 2B)
- FBLN1 (fibulin 1)
- AMOTL2 (angiomotin like 2)
- CYP4X1 (cytochrome P450 family 4 subfamily X member 1)
- SH3D19 (SH3 domain containing 19)
- ADGRF5 (adhesion G protein-coupled receptor F5)
- CLEC14A (C-type lectin domain containing 14A)
- EFNB2 (ephrin B2)
- LAMA3 (laminin subunit alpha 3)
- ADGRL4 (adhesion G protein-coupled receptor L4)
- COL14A1 (collagen type XIV alpha 1 chain)
- PLSCR4 (phospholipid scramblase 4)
- SLCO2A1 (solute carrier organic anion transporter family member 2A1)
- IGFBP5 (insulin like growth factor binding protein 5)
- C3orf36 (chromosome 3 putative open reading frame 36)
- TCIM (transcriptional and immune response regulator)
- CCN2 (cellular communication network factor 2)
- COL16A1 (collagen type XVI alpha 1 chain)
- KIAA1217 (KIAA1217)
- S100A16 (S100 calcium binding protein A16)
- HSPG2 (heparan sulfate proteoglycan 2)
- TSPAN12 (tetraspanin 12)
- NOTCH3 (notch receptor 3)
- NTN4 (netrin 4)
- DOCK1 (dedicator of cytokinesis 1)
- DAB2IP (DAB2 interacting protein)
- GJA1 (gap junction protein alpha 1)
- AQP1 (aquaporin 1 (Colton blood group))
- EGFR (epidermal growth factor receptor)
- MAGI1 (membrane associated guanylate kinase, WW and PDZ domain containing 1)
- LRATD1 (LRAT domain containing 1)
- COL4A1 (collagen type IV alpha 1 chain)
- MXRA5 (matrix remodeling associated 5)
- ERBB2 (erb-b2 receptor tyrosine kinase 2)
- CCL21 (C-C motif chemokine ligand 21)
- MAOA (monoamine oxidase A)
- TJP1 (tight junction protein 1)
- VWA1 (von Willebrand factor A domain containing 1)
- NEURL1B (neuralized E3 ubiquitin protein ligase 1B)
- PTPRF (protein tyrosine phosphatase receptor type F)
- COL4A2 (collagen type IV alpha 2 chain)
- DOCK6 (dedicator of cytokinesis 6)
- HSPB8 (heat shock protein family B (small) member 8)
- PTPN21 (protein tyrosine phosphatase non-receptor type 21)
- FSTL1 (follistatin like 1)
- SOD3 (superoxide dismutase 3)
- EPB41L4B (erythrocyte membrane protein band 4.1 like 4B)
- FMOD (fibromodulin)
- FBLIM1 (filamin binding LIM protein 1)
- LUM (lumican)
- KDR (kinase insert domain receptor)
- LMOD1 (leiomodin 1)
- GJA5 (gap junction protein alpha 5)
- PPIC (peptidylprolyl isomerase C)
- SOX17 (SRY-box transcription factor 17)
- MAL2 (mal, T cell differentiation protein 2)
- CCN1 (cellular communication network factor 1)
- PARVA (parvin alpha)
- YAP1 (Yes1 associated transcriptional regulator)
- TRABD2B (TraB domain containing 2B)
- EFEMP1 (EGF-like fibulin extracellular matrix protein 1)
- BCAM (basal cell adhesion molecule (Lutheran blood group))
- NPNT (nephronectin)
- SCARA3 (scavenger receptor class A member 3)
- SLC44A3 (solute carrier family 44 member 3)
- SPARCL1 (SPARC like 1)
- SMOC2 (SPARC related modular calcium binding 2)
- GJA4 (gap junction protein alpha 4)
- POSTN (periostin)
- LRIG3 (leucine rich repeats and immunoglobulin like domains 3)
- COL12A1 (collagen type XII alpha 1 chain)
- BDKRB2 (bradykinin receptor B2)
- COL1A1 (collagen type I alpha 1 chain)
- PARD3B (par-3 family cell polarity regulator beta)
- CGNL1 (cingulin like 1)
- SEMA3F (semaphorin 3F)
- CADPS2 (calcium dependent secretion activator 2)
- CDH5 (cadherin 5)

Set: Chronic enteropathy associated with SLCO2A1 gene ORPHA:468641
